Curated Gene Ontology annotations of one organism
Evidence codes: EXP inferred from experiment; IDA direct assay; IMP mutant phenotype; ISS sequence or structural similarity

cytoplasm (cellular component, GO:0005737)
- sdhE (FAD assembly factor SdhE): located in, EXP PMID:22474332

plasma membrane (cellular component, GO:0005886)
- frdA (Fumarate reductase flavoprotein subunit): located in, ISS

O-methyltransferase activity (molecular function, GO:0008171)
- pigF (S-adenosyl-L-methionine-dependent methyl transferase PigF): enables, IMP PMID:15853884

oxidoreductase activity (molecular function, GO:0016491)
- pigB (Oxidoreductase PigB): enables, IMP PMID:15853884

pyridoxal binding (molecular function, GO:0070280)
- pigE (Aminotransferase PigE): enables, ISS
- pigH (4-hydroxy-2,2'-bipyrrole-5-methanol synthase PigH): enables, IDA PMID:17002325

succinate dehydrogenase (quinone) activity (molecular function, GO:0008177)
- frdA: enables, ISS

thiamine pyrophosphate binding (molecular function, GO:0030976)
- pigD (Thiamine diphosphate dependent-3-acetyloctanal synthase PigD): enables, ISS

transaminase activity (molecular function, GO:0008483)
- pigE: enables, IMP PMID:15853884

transferase activity (molecular function, GO:0016740)
- pigC (Prodigiosin synthesizing transferase PigC): enables, IMP PMID:15853884

transketolase or transaldolase activity (molecular function, GO:0016744)
- pigD: enables, ISS

antibiotic biosynthetic process (biological process, GO:0017000)
- pigE: involved in, IMP PMID:15853884
- pigG (Probable acyl carrier protein PigG): involved in, IMP PMID:15853884
- ygfX (Inner membrane protein YgfX): involved in, IMP PMID:22474332
- pigM (Probable NAD(P)H nitroreductase PigM): involved in, IMP PMID:15853884
- pigI (L-proline--[L-prolyl-carrier protein] ligase): involved in, IMP PMID:15853884
- pigB: involved in, IMP PMID:15853884
- pigJ (Beta-ketoacyl synthase PigJ): involved in, IMP PMID:15853884
- pigH: involved in, IMP PMID:15853884
- pigC: involved in, IMP PMID:15853884
- pigA (L-prolyl-[peptidyl-carrier protein] dehydrogenase): involved in, IMP PMID:15853884
- pigD: involved in, IMP PMID:15853884
- pigF: involved in, IMP PMID:15853884

respiratory chain complex II assembly (biological process, GO:0034552)
- sdhE: involved in, IDA PMID:22474332

Organism: Prodigiosinella confusarubida
